benzaldehyde dehydrogenase (NAD+) activity
Gallus gallus, Gene Ontology annotations

Catalysis of the reaction: benzaldehyde + NAD+ + H2O = benzoate + NADH + H+.

Identifier: GO:0018479
Parent terms: is a aldehyde dehydrogenase (NAD+) activity
Aspect: molecular function
Evidence codes: IBA biological aspect of ancestor; IEA electronic annotation; ISS sequence or structural similarity

Genes annotated directly (1):
- ALDH1A1 (aldehyde dehydrogenase 1 family member A1): enables, IBA; IEA; ISS
